Organism: Homo sapiens
Source: Harmonizome dataset CTD Gene-Chemical Interactions
Set type: chemical
Association: gene-chemical associations by manual literature curation
Measurement: association by literature curation

Genes (100):
- EDN1 (endothelin 1)
- TFAP2A (transcription factor AP-2 alpha)
- IL13 (interleukin 13)
- TNF (tumor necrosis factor)
- EGF (epidermal growth factor)
- TERT (telomerase reverse transcriptase)
- LTA (lymphotoxin alpha)
- NFE2L2 (NFE2 like bZIP transcription factor 2)
- RRM2 (ribonucleotide reductase regulatory subunit M2)
- CLU (clusterin)
- CD40LG (CD40 ligand)
- DPYD (dihydropyrimidine dehydrogenase)
- AFP (alpha fetoprotein)
- IL16 (interleukin 16)
- RBM17 (RNA binding motif protein 17)
- MT-CO3 (mitochondrially encoded cytochrome c oxidase III)
- CASP6 (caspase 6)
- ADAM17 (ADAM metallopeptidase domain 17)
- IFNA2 (interferon alpha 2)
- PTGS2 (prostaglandin-endoperoxide synthase 2)
- ALDH1A1 (aldehyde dehydrogenase 1 family member A1)
- FGF2 (fibroblast growth factor 2)
- MKI67 (marker of proliferation Ki-67)
- CASP9 (caspase 9)
- BAX (BCL2 associated X, apoptosis regulator)
- BIRC3 (baculoviral IAP repeat containing 3)
- SLC28A1 (solute carrier family 28 member 1)
- CASP3 (caspase 3)
- MMP9 (matrix metallopeptidase 9)
- BID (BH3 interacting domain death agonist)
- LEP (leptin)
- HIF1A (hypoxia inducible factor 1 subunit alpha)
- ILK (integrin linked kinase)
- VCAM1 (vascular cell adhesion molecule 1)
- A2M (alpha-2-macroglobulin)
- PTK2 (protein tyrosine kinase 2)
- AREG (amphiregulin)
- CCL2 (C-C motif chemokine ligand 2)
- PAPPA (pappalysin 1)
- CCND1 (cyclin D1)
- KITLG (KIT ligand)
- CSF2 (colony stimulating factor 2)
- ADIPOQ (adiponectin, C1Q and collagen domain containing)
- CASP8 (caspase 8)
- BDNF (brain derived neurotrophic factor)
- ACP3 (acid phosphatase 3)
- STAT3 (signal transducer and activator of transcription 3)
- NOTCH1 (notch receptor 1)
- IFNG (interferon gamma)
- MARCKS (myristoylated alanine rich protein kinase C substrate)
- CCNB1 (cyclin B1)
- GSK3B (glycogen synthase kinase 3 beta)
- PDPK1 (3-phosphoinositide dependent protein kinase 1)
- EGFR (epidermal growth factor receptor)
- TYMP (thymidine phosphorylase)
- THPO (thrombopoietin)
- IL1A (interleukin 1 alpha)
- IL4 (interleukin 4)
- F7 (coagulation factor VII)
- MAP2K6 (mitogen-activated protein kinase kinase 6)
- BCL2L1 (BCL2 like 1)
- ICAM1 (intercellular adhesion molecule 1)
- IL10 (interleukin 10)
- BCL2 (BCL2 apoptosis regulator)
- MMP3 (matrix metallopeptidase 3)
- VWF (von Willebrand factor)
- MPO (myeloperoxidase)
- SLC29A1 (solute carrier family 29 member 1 (Augustine blood group))
- CSF3 (colony stimulating factor 3)
- IL6 (interleukin 6)
- MYC (MYC proto-oncogene, bHLH transcription factor)
- TP53 (tumor protein p53)
- MSLN (mesothelin)
- AKT1 (AKT serine/threonine kinase 1)
- SMG1 (SMG1 nonsense mediated mRNA decay associated PI3K related kinase)
- NRP1 (neuropilin 1)
- CCL3 (C-C motif chemokine ligand 3)
- CD40 (CD40 molecule)
- APCS (amyloid P component, serum)
- PARP1 (poly(ADP-ribose) polymerase 1)
- RELA (RELA proto-oncogene, NF-kB subunit)
- SLC29A3 (solute carrier family 29 member 3)
- REL (REL proto-oncogene, NF-kB subunit)
- FAS (Fas cell surface death receptor)
- BIRC5 (baculoviral IAP repeat containing 5)
- IL1B (interleukin 1 beta)
- VEGFA (vascular endothelial growth factor A)
- APOH (apolipoprotein H)
- IL15 (interleukin 15)
- PECAM1 (platelet and endothelial cell adhesion molecule 1)
- TNFRSF10B (TNF receptor superfamily member 10b)
- MAP2K3 (mitogen-activated protein kinase kinase 3)
- NFKBIA (NFKB inhibitor alpha)
- CDA (cytidine deaminase)
- CDKN1A (cyclin dependent kinase inhibitor 1A)
- INS (insulin)
- MAPK3 (mitogen-activated protein kinase 3)
- MAPK1 (mitogen-activated protein kinase 1)
- SRC (SRC proto-oncogene, non-receptor tyrosine kinase)
- CXCL8 (C-X-C motif chemokine ligand 8)

Set: gemcitabine
A 2'-deoxycytidine having geminal fluoro substituents in the 2'-position. An inhibitor of ribonucleotide reductase, gemcitabine is used in the treatment of various carcinomas, particularly non-small cell lung cancer, pancreatic cancer, bladder cancer and breast cancer. (Chemical Entities of Biological Interest Ontology, CHEBI_175901)
Link: http://ctdbase.org/detail.go?type=chem&acc=C056507
